microRNA set: GUCA2B
Species: Homo sapiens
Database: miEAA, miRTarBase mature

microRNAs (1):
hsa-miR-335-5p
